Organism: Danio rerio
Source: Gene Ontology annotations
Aspect: cellular component
Evidence codes: IBA biological aspect of ancestor; IEA electronic annotation

Genes annotated directly (4):
- rpl18a (ribosomal protein L18a): part of, IBA; IEA
- rpl19 (ribosomal protein L19): part of, IEA; IBA
- rpl35 (ribosomal protein L35): part of, IEA; IBA
- rpl8 (ribosomal protein L8): part of, IBA; IEA

Genes annotated directly: part of, IBA (10):
- rpl34 (ribosomal protein L34)
- rpl23 (ribosomal protein L23)
- rpl24 (ribosomal protein L24)
- rpl13 (ribosomal protein L13)
- rpl27 (ribosomal protein L27)
- rpl36 (ribosomal protein L36)
- rpl36a (ribosomal protein L36A)
- rplp0
- rpl10a (ribosomal protein L10a)
- rpl10 (ribosomal protein L10)

GO term: cytosolic large ribosomal subunit
The large subunit of a ribosome located in the cytosol.
Identifier: GO:0022625
Parent terms: is a large ribosomal subunit; part of cytosolic ribosome
